Gene set: UAB126 treated adipose tissue
Species: Homo sapiens
Database: Enrichr library Enrichr Users Contributed Lists 2020
Set type: gene lists contributed by users
Resource: https://maayanlab.cloud/Enrichr

Genes (796):
ABCA2, ABI3BP, ACACA, ACACB, ACER3, ACOXL, ACSBG1, ACSM3, ACSM5, ACSS3, ACTA2, ACTB, ACTR3, ACVR1C, ADAM23, ADAM8, ADCY7, ADGB, ADHFE1, ADRB3, AFAP1L2, AGT, AIF1, AIM2, ALAD,
ALDH2, ALDH6A1, AMZ1, ANGPT1, ANKEF1, ANKRD23, ANPEP, APCDD1, APLNR, APOBEC1, APRT, AR, ARHGAP11A, ARHGAP19, ARHGAP22, ARHGAP25, ARHGAP30, ARHGAP6, ARHGAP9, ARHGDIB, ARHGEF16, ARHGEF17, ARHGEF37, ARL11, ARL4A,
ARMCX5-GPRASP2, ARPC5, ARRDC3, ART3, ASF1B, ASNS, ASPNAT, ASS1, ATF3, ATP1A3, ATP1B1, ATP6V0D2, ATP6V1B2, B3GALT2, B4GALNT1, B4GALT5, BAG4, BASP1, BCAR3, BCHE, BCKDHA, BCL2L11, BCL3, BIN2, BIRC5,
BLNK, BMP3, BNC1, BNC2, BPIFB6, BST1, BTK, C1QA, C1QB, C1QC, C1QTNF5, C1QTNF6, C3AR1, C5AR1, C5AR2, CACNA1E, CACNG5, CADM1, CADPS2, CALCA, CAMK1D, CAMK2A, CAPG, CARD11, CASP1,
CCDC121, CCDC40, CCDC80, CCDC86, CCL2, CCL28, CCL7, CCL8, CCNB2, CCR5, CCRL2, CD163, CD180, CD200R1, CD200R1L, CD274, CD276, CD300A, CD300LB, CD300LD, CD44, CD48, CD52, CD53, CD68,
CD74, CD83, CD84, CD9, CD93, CDK1, CDK18, CDKL4, CDKN1A, CDKN2A, CDKN2B, CDT1, CELA1, CELSR2, CENPA, CENPE, CENPV, CERK, CFD, CGN, CHDH, CHRDL1, CHST1, CHST4, CIITA,
CKAP2, CKAP2L, CKAP4, CLDN10, CLEC12A, CLEC4D, CLEC7A, CLN8, CLRN3, CLSPN, CMTM3, CNR2, CNTN2, COBL, COL12A1, COL16A1, COL1A1, COL6A1, COL6A2, COL6A5, COL8A1, COTL1, CP, CPA2, CPED1,
CREG2, CRLS1, CRYAB, CSF2RA, CSF3R, CSTB, CTIF, CTSK, CTSL, CTSS, CTSV, CUX2, CX3CR1, CXADR, CXCL12, CXCL14, CYBB, CYP2E1, CYTH4, DBF4, DBT, DCLK1, DCLK3, DDC, DENND2D,
DERA, DGKZ, DHCR24, DHCR7, DHRS9, DHTKD1, DIDO1, DLGAP5, DNAJC22, DNAJC28, DNAJC6, DNASE1L1, DNMT3A, DNMT3L, DOCK11, DOCK2, DOCK8, DOK1, DOK2, DPYD, DTNA, EBF2, ECHDC2, ECHDC3, EFHD2,
EFR3B, EGFL6, EGR2, EHD4, EHF, EMB, EPCAM, EPHB3, ERICH2, ESPN, ESR1, EVI2A, EVI2B, EVL, EYA1, EYA2, F10, F2R, F7, FADS1, FAM111A, FAM13A, FAM167A, FAM20C, FAM216B,
FBLIM1, FBXO21, FEN1, FERMT3, FGD2, FGF10, FGF13, FGF2, FGFR2, FGR, FHL3, FIGNL1, FMN1, FMNL3, FMO1, FMO5, FNIP2, FOLR1, FOS, FOSB, FOXC1, FOXM1, FOXP4, GABRR2, GADD45B,
GALNT12, GALNT6, GALNT7, GAS2L2, GAS2L3, GATM, GCNT2, GGT6, GJB3, GLA, GLIPR1, GLTP, GMIP, GNG7, GPAM, GPC1, GPD2, GPM6A, GPR137B, GPR176, GPR65, GPRASP2, GPT2, GREB1, GREM2,
GRHL1, GRIA1, GRID1, GSTA1, GSTA2, GSTA3, GSTA5, GTSE1, GULP1, GYS2, HAUS8, HAVCR2, HBEGF, HCK, HCLS1, HEPHL1, HHEX, HIF3A, HILPDA, HK3, HMGA1, HMOX1, HNMT, HOXA7, HOXB9,
HPCAL1, HPGDS, HTRA4, ID1, IER5, IGF2BP2, IGFALS, IGFBP3, IGSF21, IGSF6, IKBKE, IL10RA, IL13RA2, IL1RN, IL20RB, IL3RA, IL7R, ILDR2, INSIG2, IPCEF1, IQGAP1, IQGAP3, IRS1, ITGA4, ITGA7,
ITGAD, ITGAM, ITGAX, ITGB2, ITPK1, IVD, IVNS1ABP, IYD, KCNH2, KCNJ14, KCNJ2, KCNJ8, KCNK13, KCNK3, KCNN4, KIF11, KIF21B, KIF22, KLF14, KLF15, KLF9, KLHL2, KRT18, KRT19, KRT8,
LACC1, LAMB3, LAPTM5, LAT2, LBH, LBP, LCP1, LCP2, LDHB, LDHD, LDLR, LEP, LGALS3, LGMN, LILRA1, LILRA2, LILRA3, LILRA4, LILRA6, LILRB1, LILRB2, LILRB5, LIPA, LIPF, LMO2,
LONRF3, LOX, LPAR3, LPGAT1, LRG1, LRIG1, LRP2, LRRC25, LTBP2, LY86, LYN, MAD1L1, MAFB, MAFF, MAMDC2, MAN1C1, MAN2A2, MAOA, MAPK4, MAPKAPK3, MCCC1, MCM10, MCM2, MCM3, MCM5,
MCM6, MEIS1, MEST, METRNL, MFAP3L, MFGE8, MFHAS1, MFRP, MGP, MGST3, MICALL2, MIS18BP1, MKI67, MLANA, MLF1, MMP11, MMP12, MMP14, MMP2, MMP3, MMP9, MMRN1, MOGAT1, MOGAT2, MORC4,
MPEG1, MRC2, MS4A7, MSLN, MSR1, MT3, MYB, MYCBP2, MYH10, MYH15, MYL7, MYO1E, MYO1G, N4BP2L1, NCEH1, NCF1, NCF1B, NCF1C, NCF2, NCF4, NCKAP1L, NDC80, NEAT1, NEDD9, NEGR1,
NEIL3, NET1, NFIA, NFKBID, NFKBIE, NKAIN4, NKD1, NOS1AP, NOSTRIN, NPY, NR1D1, NREP, NRG4, NRIP1, NRIP2, NT5E, NUF2, NUP210, OLFML3, OPN3, OSBPL1A, OSBPL6, OSCP1, OTOP1, OXTR,
P2RX4, P2RX7, P2RY6, PACSIN3, PAK1, PALLD, PAQR7, PAQR9, PARD6G, PAWR, PCCB, PCK1, PCOLCE2, PCSK6, PDE1A, PDE3B, PDE7A, PDGFA, PDK2, PDZD2, PDZK1IP1, PEG3, PER2, PER3, PERP,
PEX5L, PFKFB4, PHLDA1, PIK3AP1, PIK3CD, PIK3R5, PKHD1L1, PKIB, PLA2G2D, PLA2G5, PLA2G7, PLAGL1, PLAUR, PLCG2, PLD3, PLD4, PLEK, PLEKHB1, PLEKHH2, PLEKHN1, PLEKHO1, PLEKHO2, PLIN2, PLK2, PLTP,
PLXDC1, PLXNC1, PLXND1, PM20D2, PODN, POLR3G, POR, POSTN, PPARGC1A, PPM1K, PPP1R1B, PPP2R1B, PRCP, PREX1, PRKCB, PRKCD, PRKCH, PRKCZ, PRLR, PRM1, PRM2, PRODH, PROM1, PRPS1, PRRX1,
PRUNE2, PSD4, PSTPIP1, PTAFR, PTCH1, PTCHD1, PTCHD4, PTGER4, PTGES, PTGFR, PTPN13, PTPN18, PTPN22, PTPRC, PTPRE, PTPRO, PYCARD, PYGB, PYGL, RAB31, RAB8B, RAC2, RACGAP1, RALGAPA2, RASA4,
RASA4B, RASAL3, RASGRF2, RASL12, RBFOX3, RBM28, REC8, RELN, RENBP, RETN, RFTN1, RGS1, RGS18, RGS2, RGS7BP, RHBDL1, RHOV, RIPK4, RNF125, RNF128, RORC, RPS6KA1, RRM2, RSPH1, RSPO1,
RUNX1, RUNX2, RYR2, S100A1, S100A4, S100A6, S100A8, S1PR2, S1PR3, SACK1D, SACK1F, SASH3, SBSN, SCN3B, SDC3, SELENBP1, SEMA4D, SEMA5A, SERPINE1, SERPINH1, SEZ6L, SFRP5, SFXN1, SH3BGRL3, SH3BP2,
SH3TC2, SHROOM2, SIK2, SIRPA, SLA, SLAMF7, SLAMF8, SLAMF9, SLC11A1, SLC12A2, SLC15A3, SLC16A7, SLC1A3, SLC25A13, SLC25A23, SLC2A10, SLC2A13, SLC2A14, SLC2A3, SLC2A4, SLC30A2, SLC37A2, SLC41A2, SLC43A1, SLC44A3,
SLC4A4, SLC5A7, SLC6A6, SLC8A1, SLC9A3, SLC9A4, SLIT3, SMAP2, SMTNL2, SNTN, SNX8, SOAT1, SORCS2, SOX6, SPAG5, SPC25, SPDL1, SPECC1, SPOCK2, SPP1, ST14, ST3GAL4, ST3GAL6, ST8SIA4, STAC2,
STAMBPL1, STAP1, STOML3, SYK, SYNGR1, SYNPO2, SYP, TACC3, TAGLN2, TBXAS1, TEC, TEKT1, TFPI2, TFR2, TGIF1, THBD, THBS1, THEMIS2, THRSP, TICAM2, TIFA, TIFAB, TIMELESS, TIMP4, TIPE2,
TJP2, TLR1, TLR2, TLR7, TLR8, TM4SF19, TM6SF1, TMCO2, TMED6, TMEM132A, TMEM176A, TMEM176B, TMEM184A, TMEM212, TMEM231, TMEM278, TMEM38B, TMSB4X, TNC, TNFAIP2, TNFRSF11A, TNFRSF18, TNFRSF1B, TNFRSF21, TNIP3,
TOP2A, TPCN2, TPD52, TPH2, TPPP, TPX2, TRAP1, TRDN, TREM2, TRIL, TROAP, TRUB2, TSKU, TSPAN15, TST, TTC8, TUBA1A, TUBB2A, TXNIP, TYROBP, UAP1L1, UBASH3B, UBD, UBXN10, UCK1,
UCP2, UGT3A1, UGT3A2, UHRF1, UPK3B, UVRAG, VAV1, VAV3, VGLL3, VIPR2, VIT, VSIG8, WDFY4, WFS1, WIF1, WNT2B, WT1, ZBTB16, ZC3H12D, ZFYVE28, ZRANB3
